Organism: Mus musculus
Source: miEAA, miRTarBase mature

microRNAs (3):
- mmu-miR-19b-3p
- mmu-miR-24-3p
- mmu-miR-149-5p

microRNA set: Add3
